SW1271
Homo sapiens, Harmonizome dataset DepMap CRISPR Gene Dependency

cell line derived from Small Cell Lung Carcinoma Tumour (Cell Model Passports, SIDM01156)

Link: https://depmap.org/portal/cell_line/ACH-000890
Set type: cell line
Association: gene-cell line associations by sensitivity of cell line to gene knockdown
Measurement: relative cell proliferation

Genes (343):
CDH4, TSHZ3, KDM4D, ERBIN, ASIP, GGT7, KDM4E, PANX1, HEPH, FAM76B, C11orf87, CEP126, GDPD5, MYO1C, CA7, DGAT2L6, DUSP6, ARHGEF28, OR52N5, NPBWR1, PLEKHF1, SLC25A30, C19orf12, ZNF536, FST,
CDK5RAP1, DNAH9, TP53, CASP5, CACNA1I, MIEF2, MFSD6L, SHISA2, SMCR8, SIX6, WSCD2, EIF1B, ANKRD27, EPG5, PRDM14, POU2AF2, RAPH1, CNGB3, BHMT2, CNTN5, CD5, TEKT3, SCN10A, SLC47A2, RNF6,
CDH12, HTR2A, NECAB1, GALNT16, GSK3B, PURG, ANKRD6, HMOX1, R3HDML, CPA6, SH3BGR, MMP24, SCAF8, PLCD1, HIPK1, TRPV2, RHBDF2, TMEM229B, SMARCA2, TRPC4, KIF3B, SEPTIN2, ZFYVE19, TLDC2, PLAUR,
NRAS, LRRC8B, MMP7, P2RY2, SIK2, OR4C12, INKA2, SLC22A14, PRRT3, TMEM86A, DEFB116, SEC14L6, MYH2, ENDOD1, CXXC5, RBM12B, HPS1, PDZD11, GDF2, ATP2C1, OR4C3, ACAT1, ZNF438, TMEM72, BTBD17,
BPIFB1, ALDH3A1, NUDT19, EMID1, IQCK, CSNK1A1L, VSIG4, DNAH2, PHACTR4, NKX2-5, SLC36A4, SDC1, OLFML3, SCNN1B, MPPE1, TRANK1, AFDN, NAA16, SPART, CLYBL, LPCAT4, GEM, SSTR2, TM9SF4, AWAT2,
LHFPL4, NTRK2, ZBED2, FOXRED2, NOL4L, POFUT3, CDC20B, TESMIN, CUL4B, HACE1, FBXW10B, GUCY1A2, CEP250, NPR3, SLC43A1, GRM4, RIC8A, NONO, BCAR3, KHSRP, ISX, C11orf52, OR51B4, NME5, NCOA6,
TNRC6B, OR4A5, TTBK1, NSMAF, DRAM2, BPIFA3, CPNE1, OR2L13, PRDX1, RAPGEF6, ZNF860, EVA1A, SIPA1L1, INPP5A, SLC25A48, FAM219A, ITGA4, TBX15, CXCL12, RCVRN, STRADA, PIANP, STON2, LUZP1, FUT2,
FBXO42, BRK1, FOLH1, POGLUT3, LBP, ZBTB47, EPS8L3, PRR9, CDH26, HOXC11, SMPD3, CMTM5, LYPD1, ZFYVE1, APTX, IGHMBP2, ITGA6, CIMIP5, PTPN1, LRRC75B, MSANTD4, TASP1, SLC5A1, GREM1, OR2T29,
TMEM41A, WNT11, SH3BP1, ST6GALNAC6, CLEC4M, CDCP2, SCAND1, NLGN3, PHF14, PRKD1, CERCAM, SYNGR1, GSTP1, PROSER1, TEF, MARK3, IFT27, DLX4, ERMN, RCE1, LHX6, OR56B1, FSTL5, HYDIN, STAR,
CHLSN, ELMO2, OR2G3, SLAMF9, SUN5, PNRC2, CCM2L, GRAP2, RNF113B, PPP6R3, SLC7A9, ENPEP, KRT23, CTBS, CCDC6, RPE65, GLG1, OR6B1, SPNS1, HSD3B7, KRT25, SAMD4A, IFI44L, MCTP1, TRIM55,
HDLBP, EMC2, XKRX, NOX4, PLEKHB1, IQCE, GABRP, LYPLA1, OR2T27, LHX5, TP53BP1, PDZD2, ACTL7A, FNDC1, CSDE1, SLC22A4, MFAP3L, DIPK1C, TRAK1, KRT33A, GZMH, NAA11, ABHD11, PGBD2, ZNF561,
PMEL, SLC7A3, FAM217A, PRSS53, CSTF2T, N4BP2L2, GALNT5, PPP1R14D, PCDHB4, PYROXD2, POU2AF3, SUN2, SLC26A8, LRRC37A3, NRDC, JPH4, VCL, SMAP1, DUSP15, ZNF287, FLNB, SLC16A9, CNTNAP2, CARD6, DPY19L3,
YPEL1, KIF19, NDUFAF2, BCL2L15, LIMK2, ARL8B, KCNA10, GPR142, COP1, GLT8D1, TRIOBP, STAC, GASK1A, ZC4H2, NEK5, VAT1, ARHGEF18, SAMD13, BMP4, ID1, ADAM30, GPR35, OXNAD1, MMP3, IL2RG,
TMEM95, TPBGL, MIDEAS, SYNPO2L, CPNE7, SPATA18, CLCF1, AWAT1, HOXC4, H3C3, PRR7, IFI27, CFAP276, APOL1, PSKH2, ARHGEF7, SHISA9, PLCB2
